Organism: Mus musculus
Source: MSigDB 2026.2.Mm, GO cellular component

Members (8):
- Ppp1cb (protein phosphatase 1 catalytic subunit beta)
- Ppp1cc (protein phosphatase 1 catalytic subunit gamma)
- Tox4 (TOX high mobility group box family member 4)
- Ppp1r12a (protein phosphatase 1, regulatory subunit 12A)
- Wdr82 (WD repeat domain containing 82)
- Ppp1r10 (protein phosphatase 1, regulatory subunit 10)
- Ppp1ca (protein phosphatase 1 catalytic subunit alpha)
- Prr3 (proline-rich polypeptide 3)

Gene list: GOCC_PTW_PP1_PHOSPHATASE_COMPLEX
PTW/PP1 phosphatase complex
Exact source: GO:0072357
